kinase activity (GO:0016301)
Mus musculus, miEAA, GO Annotations indirect mature

microRNAs (179):
mmu-let-7b-5p, mmu-miR-101a-3p, mmu-miR-105, mmu-miR-106a-5p, mmu-miR-106b-5p, mmu-miR-107-3p, mmu-miR-10a-5p, mmu-miR-10b-5p, mmu-miR-1187, mmu-miR-1192, mmu-miR-122-5p, mmu-miR-124-3p, mmu-miR-129-1-3p, mmu-miR-129-2-3p, mmu-miR-129-5p, mmu-miR-134-5p, mmu-miR-136-5p, mmu-miR-139-5p, mmu-miR-141-3p, mmu-miR-142a-3p, mmu-miR-143-3p, mmu-miR-146a-3p, mmu-miR-146a-5p, mmu-miR-146b-5p, mmu-miR-148a-3p,
mmu-miR-148b-3p, mmu-miR-149-5p, mmu-miR-150-5p, mmu-miR-152-3p, mmu-miR-155-5p, mmu-miR-15a-5p, mmu-miR-16-5p, mmu-miR-17-5p, mmu-miR-181a-5p, mmu-miR-182-5p, mmu-miR-183-5p, mmu-miR-188-5p, mmu-miR-1897-3p, mmu-miR-1897-5p, mmu-miR-190a-5p, mmu-miR-194-5p, mmu-miR-1955-3p, mmu-miR-195a-5p, mmu-miR-1971, mmu-miR-1981-5p, mmu-miR-199a-3p, mmu-miR-1b-5p, mmu-miR-200b-3p, mmu-miR-200c-3p, mmu-miR-203-3p,
mmu-miR-205-5p, mmu-miR-208a-3p, mmu-miR-208b-3p, mmu-miR-20a-5p, mmu-miR-20b-5p, mmu-miR-212-5p, mmu-miR-214-3p, mmu-miR-223-3p, mmu-miR-24-3p, mmu-miR-26a-5p, mmu-miR-27a-3p, mmu-miR-27b-3p, mmu-miR-290a-5p, mmu-miR-291a-3p, mmu-miR-292a-5p, mmu-miR-294-3p, mmu-miR-295-3p, mmu-miR-297a-5p, mmu-miR-297b-3p, mmu-miR-298-5p, mmu-miR-29a-3p, mmu-miR-29b-1-5p, mmu-miR-29b-3p, mmu-miR-301b-3p, mmu-miR-302a-3p,
mmu-miR-302b-3p, mmu-miR-302d-3p, mmu-miR-3064-5p, mmu-miR-3067-5p, mmu-miR-3082-5p, mmu-miR-3085-3p, mmu-miR-3087-3p, mmu-miR-3088-3p, mmu-miR-3097-3p, mmu-miR-30a-5p, mmu-miR-30c-5p, mmu-miR-30e-5p, mmu-miR-3100-3p, mmu-miR-3108-5p, mmu-miR-3110-5p, mmu-miR-3113-5p, mmu-miR-324-3p, mmu-miR-329-3p, mmu-miR-338-3p, mmu-miR-339-5p, mmu-miR-340-5p, mmu-miR-342-5p, mmu-miR-344-3p, mmu-miR-345-3p, mmu-miR-3470b,
mmu-miR-3473d, mmu-miR-3474, mmu-miR-34a-5p, mmu-miR-34b-5p, mmu-miR-3572-3p, mmu-miR-362-3p, mmu-miR-362-5p, mmu-miR-367-3p, mmu-miR-370-3p, mmu-miR-378a-3p, mmu-miR-381-3p, mmu-miR-421-5p, mmu-miR-425-5p, mmu-miR-433-3p, mmu-miR-449a-5p, mmu-miR-450b-5p, mmu-miR-455-3p, mmu-miR-466a-3p, mmu-miR-466a-5p, mmu-miR-466b-3p, mmu-miR-466c-3p, mmu-miR-466d-3p, mmu-miR-466d-5p, mmu-miR-466e-3p, mmu-miR-466e-5p,
mmu-miR-466f-3p, mmu-miR-466g, mmu-miR-466i-3p, mmu-miR-466i-5p, mmu-miR-466k, mmu-miR-466l-5p, mmu-miR-466m-3p, mmu-miR-466n-3p, mmu-miR-466o-3p, mmu-miR-466p-3p, mmu-miR-466p-5p, mmu-miR-466q, mmu-miR-467f, mmu-miR-467g, mmu-miR-491-5p, mmu-miR-495-3p, mmu-miR-497a-5p, mmu-miR-499-5p, mmu-miR-503-5p, mmu-miR-509-5p, mmu-miR-5098, mmu-miR-5101, mmu-miR-5113, mmu-miR-5125, mmu-miR-5127,
mmu-miR-5128, mmu-miR-5135, mmu-miR-539-3p, mmu-miR-541-5p, mmu-miR-544-5p, mmu-miR-666-3p, mmu-miR-669b-5p, mmu-miR-669c-3p, mmu-miR-669f-3p, mmu-miR-669m-3p, mmu-miR-669n, mmu-miR-672-5p, mmu-miR-673-5p, mmu-miR-674-5p, mmu-miR-687, mmu-miR-691, mmu-miR-692, mmu-miR-694, mmu-miR-706, mmu-miR-709, mmu-miR-712-5p, mmu-miR-717, mmu-miR-758-3p, mmu-miR-759, mmu-miR-7b-5p,
mmu-miR-872-5p, mmu-miR-9-5p, mmu-miR-93-5p, mmu-miR-99b-5p
